Organism: Mus musculus
Source: Alliance of Genome Resources disease annotations
Evidence codes: IEA electronic annotation; TAS traceable author statement

Associated genes (2):
- Atxn7l2 (ataxin 7-like 2): implicated via orthology, IEA based on SGF73 (Sce)
- Atxn7 (ataxin 7): implicated, TAS (Atxn7<tm1Hzo>) PMID:16494529; TAS (Atxn7<tm1Hzo>) PMID:12575948; TAS (Atxn7<tm1Hzo>) PMID:22002997; 1 more | implicated via orthology, IEA based on ATXN7 (Hsa)

Disease: spinocerebellar ataxia 7
An autosomal dominant cerebellar ataxia that is characterized by ataxia, progressive vision loss, and failure to thrive, has material basis in mutation in the ATXN7 gene.
Identifier: DOID:0050958
Synonyms: ADCA, type II; autosomal dominant cerebellar ataxia, type II; olivopontocerebellar atrophy 3; olivopontocerebellar atrophy III; OPCA3; OPCA III
Parent terms: is a autosomal dominant cerebellar ataxia; is a olivopontocerebellar atrophy
